microRNA set: Tnfaip1
Species: Mus musculus
Database: miEAA, NPInter mature

microRNAs (5):
- mmu-miR-138-5p
- mmu-miR-1955-5p
- mmu-miR-380-3p
- mmu-miR-718
- mmu-miR-883b-3p
